Structure: erythroid lineage cell
Species: Danio rerio
Database: Alliance of Genome Resources curated wild-type expression
Description: A immature or mature cell in the lineage leading to and including erythrocytes.
Identifier: ZFA:0009325
Synonyms: erythroid lineage cells
Parent terms: is a myeloid cell
Child terms with annotated genes: erythroblast (8)
Aspect: zebrafish anatomy

Genes expressed here (20):
- drll.2 (draculin-like, tandem duplicate 2): (Hatching:Long-pec, RNA in situ) PMID:25051985
- drll.3 (draculin-like, tandem duplicate 3): (Hatching:Long-pec, RNA in situ) PMID:25051985
- eif4e1b (eukaryotic translation initiation factor 4E family member 1B): (Pharyngula:Prim-25, RNA in situ) PMID:10653355
- epor (erythropoietin receptor): (Segmentation:14-19 somites, RNA in situ) PMID:24835394; (Pharyngula:Prim-5, RNA in situ) PMID:24835394
- gata1a (GATA binding protein 1a): (Segmentation:26+ somites, RNA in situ) PMID:35409193; (Segmentation:26+ somites, RNA in situ) PMID:21421851; 47 more
- gata2a (GATA binding protein 2a): (Pharyngula:Prim-5, RNA in situ) PMID:25758220
- hbae1.1 (hemoglobin, alpha embryonic 1.1): (Larval:Day 5, RNA in situ) PMID:25757417; (Pharyngula:Prim-15, RNA in situ) PMID:25512612; 5 more
- hbae1.3 (hemoglobin, alpha embryonic 1.3): (Larval:Day 5, RNA in situ) PMID:36142581
- hbae3 (hemoglobin alpha embryonic-3): (Segmentation:20-25 somites, RNA in situ) PMID:22411201; (Larval:Protruding-mouth, RNA in situ) PMID:27216296; 6 more
- hbbe1.1 (hemoglobin beta embryonic-1.1): (Hatching:Long-pec, RNA in situ) PMID:27216296; (Hatching:Long-pec, RNA in situ) PMID:24727614; 20 more
- hbbe2 (hemoglobin beta embryonic-2): (Hatching:Long-pec, RNA in situ) PMID:24727614; (Pharyngula:Prim-25, RNA in situ) PMID:24727614
- hbbe3 (hemoglobin beta embryonic-3): (Segmentation:10-13 somites, RNA in situ) PMID:23420868; (Pharyngula:Prim-25, RNA in situ) PMID:26015096; 4 more
- myb (MYB proto-oncogene, transcription factor): (Segmentation:10-13 somites, RNA in situ) PMID:24396069
- npm1a (nucleophosmin 1a): (Adult, RT-PCR) PMID:20197555
- npm1b (nucleophosmin 1b): (Adult, RT-PCR) PMID:20197555
- runx1 (RUNX family transcription factor 1): (Segmentation:10-13 somites, RNA in situ) PMID:24396069
- slc4a1a (solute carrier family 4 member 1a (Diego blood group)): (Hatching:Long-pec, RNA in situ) PMID:25051985; (Segmentation:20-25 somites, RNA in situ) PMID:22411201
- spi1b (Spi-1 proto-oncogene b): (Pharyngula:Prim-5, RNA in situ) PMID:26257178; (Segmentation:10-13 somites, RNA in situ) PMID:18270322; 2 more
- tal1 (T-cell acute lymphocytic leukemia 1): (Pharyngula:Prim-5, RNA in situ) PMID:26257178; (Segmentation:26+ somites, RNA in situ) PMID:25758220; 2 more
- zmiz1a (zinc finger, MIZ-type containing 1a): (Pharyngula:Prim-5, RNA in situ) PMID:34453946; (Hatching:Long-pec, RNA in situ) PMID:34453946

Further genes annotated to more specific terms (6):
- bif1.1 (BMP-inhibitory-factor 1.1)
- gfi1aa (growth factor independent 1A transcription repressor a)
- gfi1b (growth factor independent 1B transcriptional repressor)
- hemgn (hemogen)
- jak2a (Janus kinase 2a)
- zfpm1 (zinc finger protein, FOG family member 1)
